Organism: Rattus norvegicus
Source: SMPDB, Enrichment Map gene sets
Note: members projected from human orthologs

Genes (7):
Gnaq, Gnb1, Hrh1, Itpr1, Nfkb1, Plcb1, Prkcb

Pathway: Carbinoxamine H1-Antihistamine Action
Identifier: SMP0058797
